COA8 (Homo sapiens): relations recorded in curated interaction databases

COA8 interacts with BAG3 (BioGRID) [PMID 23824909]; CLUH (IntAct/BioGRID) [PMID 26186194, 28514442, 33961781]; COX10 (BioGRID) [PMID 33961781]; PLEKHA4 (BioGRID) [PMID 31091453]; TNIP2 (BioGRID) [PMID 27609421].